Organism: Homo sapiens
Source: Enrichr library Jensen COMPARTMENTS
Set type: proteins located in a subcellular compartment
Resource: http://compartments.jensenlab.org/

Genes (24):
DAP3, KGD4, MRPL42, MRPS11, MRPS12, MRPS14, MRPS15, MRPS16, MRPS17, MRPS18A, MRPS18B, MRPS18C, MRPS21, MRPS22, MRPS24, MRPS26, MRPS28, MRPS31, MRPS33, MRPS35, MRPS5, MRPS6, MRPS7, MRPS9

Gene set: Organellar small ribosomal subunit
